GO term: guanidinobutyrase activity
Species: Candida albicans SC5314
Database: Gene Ontology annotations
Description: Catalysis of the reaction: 4-guanidinobutanoate + H2O = 4-aminobutanoate + urea.
Identifier: GO:0047971
Parent terms: is a hydrolase activity, acting on carbon-nitrogen (but not peptide) bonds, in linear amidines
Aspect: molecular function
Evidence codes: IMP mutant phenotype

Genes annotated directly (1):
- GBU1: enables, IMP PMID:32788384
